Organism: Homo sapiens
Source: Harmonizome dataset Sanger Dependency Map Cancer Cell Line Proteomics
Set type: cell line
Association: gene-cell line associations by differential expression of genes across cell lines
Measurement: protein expression by mass spectrometry

Higher abundance (100):
PLCD3 MYO1C SPDL1 COX7A2L STXBP3 LOC105373349 RAB5B LOC101928860 FADS2 FN1 ESYT1 LACTB MYL11 LRP1 DLGAP5 GAPDHS ANKRD17 PLSCR3 MRC2 MINPP1 TMEM43 PWP1 PALM FNBP4 CDH2
CXCR4 AP2M1 ZWILCH AP2A1 GOLGA1 LRRC7 SFXN1 GOLT1B TOR1A VASN HACL1 URB2 MFGE8 GPN1 SCAMP1 ARL8B UACA AP2S1 RAB5A PGRMC2 TGOLN2 GLT8D1 EPB41 SETD1A PPP4R2
SCO1 CD81 HSD17B12 ABI3BP GLS STX4 ANO6 DECR2 PI4K2A TYSND1 ZNF185 GLS2 CD99L2 NRP1 TCIRG1 IKBIP APP RPAP1 DYNC2H1 AP2B1 ANTXR1 MYOF MDC1 ARL1 CEPT1
APOB LOC105373020 SLC25A3 SIL1 ITIH3 MED26 GPX8 RAB14 NOTCH2 CAV2 ERGIC1 YIPF5 ATP2B1 SFXN3 MOGS THBS3 ANKHD1 CKM RAB8B EEA1 SLC4A7 HSPA5 CALCOCO1 MOSPD2 ZMPSTE24

Lower abundance (97):
- ORC2 (origin recognition complex subunit 2)
- CDKN2AIP (CDKN2A interacting protein)
- INSR (insulin receptor)
- PTPRU (protein tyrosine phosphatase receptor type U)
- SAAL1 (serum amyloid A like 1)
- USP10 (ubiquitin specific peptidase 10)
- GNL1 (G protein nucleolar 1)
- GPATCH4 (G-patch domain containing 4 (gene/pseudogene))
- CTDSPL2 (CTD small phosphatase like 2)
- SIPA1L3 (signal induced proliferation associated 1 like 3)
- PFDN4 (prefoldin subunit 4)
- HAT1 (histone acetyltransferase 1)
- POLDIP3 (DNA polymerase delta interacting protein 3)
- TRIM33 (tripartite motif containing 33)
- HYI (hydroxypyruvate isomerase (putative))
- UCK2 (uridine-cytidine kinase 2)
- RPL29 (ribosomal protein L29)
- RFC2 (replication factor C subunit 2)
- FRG1 (FSHD region gene 1)
- DCLK2 (doublecortin like kinase 2)
- RNF220 (ring finger protein 220)
- MARS2 (methionyl-tRNA synthetase 2, mitochondrial)
- VPS72 (vacuolar protein sorting 72 homolog)
- SKIC8 (SKI8 subunit of superkiller complex)
- DCPS (decapping enzyme, scavenger)
- CWC15 (CWC15 spliceosome associated protein)
- RBM47 (RNA binding motif protein 47)
- TIGAR (TP53 induced glycolysis regulatory phosphatase)
- SFXN4 (sideroflexin 4)
- EP400 (E1A binding protein p400)
- POLR2I (RNA polymerase II subunit I)
- CAB39 (calcium binding protein 39)
- TRAPPC6B (trafficking protein particle complex subunit 6B)
- FRYL (FRY like transcription coactivator)
- GTSE1 (G2 and S-phase expressed 1)
- EXOSC2 (exosome component 2)
- EXOSC4 (exosome component 4)
- RPS15 (ribosomal protein S15)
- ADSL (adenylosuccinate lyase)
- BRINP2 (BMP/retinoic acid inducible neural specific 2)
- PIP5K1C (phosphatidylinositol-4-phosphate 5-kinase type 1 gamma)
- POF1B (POF1B actin binding protein)
- PGP (phosphoglycolate phosphatase)
- PRF1 (perforin 1)
- MED4 (mediator complex subunit 4)
- TBL1XR1 (TBL1X/Y related 1)
- NOLC1 (nucleolar and coiled-body phosphoprotein 1)
- RYR1 (ryanodine receptor 1)
- ISG15 (ISG15 ubiquitin like modifier)
- POLR3D (RNA polymerase III subunit D)
- FAM174B (family with sequence similarity 174 member B)
- INTS7 (integrator complex subunit 7)
- CCDC51 (coiled-coil domain containing 51)
- YTHDF2 (YTH N6-methyladenosine RNA binding protein F2)
- CMSS1 (cms1 ribosomal small subunit homolog)
- KIF13B (kinesin family member 13B)
- CDC73 (cell division cycle 73)
- LOC105375028 (uncharacterized LOC105375028)
- TAF4 (TATA-box binding protein associated factor 4)
- AACS (acetoacetyl-CoA synthetase)
- EXOSC10 (exosome component 10)
- GNE (glucosamine (UDP-N-acetyl)-2-epimerase/N-acetylmannosamine kinase)
- RNF2 (ring finger protein 2)
- STAU2 (staufen double-stranded RNA binding protein 2)
- QDPR (quinoid dihydropteridine reductase)
- BAIAP2L1 (BAR/IMD domain containing adaptor protein 2 like 1)
- CTCF (CCCTC-binding factor)
- EMID1 (EMI domain containing 1)
- TSLIG3B (tRNA splicing ligase complex subunit 3B)
- MTERF4 (mitochondrial transcription termination factor 4)
- HYPK (huntingtin interacting protein K)
- ZNF598 (zinc finger protein 598, E3 ubiquitin ligase)
- CIAPIN1 (cytokine induced apoptosis inhibitor 1)
- HSP90AB4P (heat shock protein 90 alpha family class B member 4, pseudogene)
- DHX38 (DEAH-box helicase 38)
- EHMT2 (euchromatic histone lysine methyltransferase 2)
- RB1 (RB transcriptional corepressor 1)
- UBE2L3 (ubiquitin conjugating enzyme E2 L3)
- RPS27 (ribosomal protein S27)
- PRIM2 (DNA primase subunit 2)
- PATL1 (PAT1 homolog 1, processing body mRNA decay factor)
- AGFG1 (ArfGAP with FG repeats 1)
- COMMD3 (COMM domain containing 3)
- COL8A1 (collagen type VIII alpha 1 chain)
- POLR2C (RNA polymerase II subunit C)
- PPAT (phosphoribosyl pyrophosphate amidotransferase)
- DIS3L2 (DIS3 like 3'-5' exoribonuclease 2)
- PEX5 (peroxisomal biogenesis factor 5)
- PHF6 (PHD finger protein 6)
- TCF20 (transcription factor 20)
- LAP3 (leucine aminopeptidase 3)
- LARP7 (La ribonucleoprotein 7, transcriptional regulator)
- TOX4 (TOX high mobility group box family member 4)
- MTMR12 (myotubularin related protein 12)
- HGH1 (HGH1 cochaperone)
- PRRC2C (proline rich coiled-coil 2C)
- IPO9 (importin 9)

Gene set: NCI-H2722
cell line derived from lung (Klijn et al., Nat. Biotechnol., 2015)
Link: https://cellmodelpassports.sanger.ac.uk/passports/SIDM00099
